Organism: Homo sapiens
Source: miEAA, miRTarBase mature

microRNAs (85):
- hsa-miR-8063
- hsa-miR-31-5p
- hsa-miR-6829-3p
- hsa-miR-125b-5p
- hsa-miR-4538
- hsa-miR-16-1-3p
- hsa-miR-2682-3p
- hsa-miR-331-3p
- hsa-miR-204-3p
- hsa-miR-1976
- hsa-let-7a-5p
- hsa-miR-4453
- hsa-miR-875-5p
- hsa-miR-222-5p
- hsa-miR-23b-5p
- hsa-miR-1343-3p
- hsa-miR-193b-3p
- hsa-miR-936
- hsa-miR-3190-3p
- hsa-miR-6756-3p
- hsa-miR-31-3p
- hsa-miR-7851-3p
- hsa-miR-3664-5p
- hsa-miR-4433b-3p
- hsa-miR-7-5p
- hsa-miR-6819-3p
- hsa-miR-155-5p
- hsa-miR-4668-5p
- hsa-miR-660-3p
- hsa-miR-24-3p
- hsa-miR-6778-3p
- hsa-miR-5001-3p
- hsa-miR-6791-3p
- hsa-miR-6783-3p
- hsa-miR-6771-5p
- hsa-miR-6877-3p
- hsa-miR-3129-5p
- hsa-let-7b-5p
- hsa-miR-28-3p
- hsa-miR-3153
- hsa-miR-22-3p
- hsa-miR-6836-3p
- hsa-miR-7114-5p
- hsa-miR-619-3p
- hsa-miR-23a-5p
- hsa-miR-6739-5p
- hsa-miR-21-5p
- hsa-miR-6747-3p
- hsa-miR-4646-5p
- hsa-miR-6852-5p
- hsa-miR-3127-3p
- hsa-miR-3144-3p
- hsa-miR-98-5p
- hsa-miR-519d-3p
- hsa-miR-939-3p
- hsa-miR-4722-3p
- hsa-miR-6742-3p
- hsa-miR-3148
- hsa-miR-26a-5p
- hsa-let-7a-3p
- hsa-miR-20a-5p
- hsa-miR-218-5p
- hsa-miR-3657
- hsa-miR-4279
- hsa-miR-6833-5p
- hsa-miR-20b-5p
- hsa-miR-6781-3p
- hsa-miR-3188
- hsa-miR-498-5p
- hsa-miR-106b-5p
- hsa-miR-6515-3p
- hsa-miR-877-3p
- hsa-miR-93-5p
- hsa-miR-6882-5p
- hsa-miR-6727-3p
- hsa-miR-199a-3p
- hsa-miR-214-5p
- hsa-miR-6733-5p
- hsa-miR-199b-3p
- hsa-miR-134-3p
- hsa-miR-4698
- hsa-miR-3140-5p
- hsa-miR-17-5p
- hsa-miR-4669
- hsa-miR-6746-5p

microRNA set: E2F2
